Gene set: peutz-jeghers syndrome
Species: Homo sapiens
Database: Harmonizome dataset DISEASES Text-mining Gene-Disease Association Evidence Scores
Description: OMIM mapping confirmed by DO. [SN]. (Human Disease Ontology, DOID_3852)
Set type: disease
Association: gene-disease associations from automated text-mining of biomedical literature
Measurement: association by text-mining

Genes (120):
STK11, STK11IP, STRADA, PTEN, SBNO2, CIRBP-AS1, WDR6, CAB39, BRCA2, PTPRH, PRKAR1A, MIDN, MTOR, BMPR1A, REEP6, EPB41L5, ZNF444, SMAD4, TP53, CAB39L, CYP19A1, NLRP11, KRAS, NUAK1, NRAS,
TSC2, MUTYH, BRCA1, PALB2, CYTH2, HRAS, MUC6, BRSK1, NLRP4, USP39, ARID3A, ATP5F1D, NINL, EPN1, CDC37, DIXDC1, IFITM1, PMS1, TRAPPC10, NLRP5, CDKN2A, CBARP, MARK4, EFNA2, TSC1,
CALB2, U2AF2, AMPD3, CHEK2, RHEB, PRKAA2, LYPD1, MYH1, MSH2, MLST8, MEIS2, CIRBP, MARK3, MARK1, PRSS1, MARK2, F10, SHKBP1, AURKC, PRKCG, ATF5, TGFB1, UBE2L3, WNT5B, MLH1,
MSH6, BDP1, DEFA5, FZD2, INHA, CAMKK2, PMS2, TAGLN, FNDC3A, ST13, CDKN1A, PTGS2, PRSS3, SMARCA4, SNRPA, PALLD, NEK2, WNT11, MEN1, KLK10, NEDD9, SLK, FAXDC2, RAD51C, H2BC26,
H2BC18, H2BC9, H2BC1, H2BC5, NKX2-5, CCND1, H2BC4, H2BC7, EIF4EBP1, ROCK2, MCF2, GNAS, PTER, PGC, GATA6, WIF1, DKK3, SIK1, RPTOR, ATM
